Gene set: abnormal spermatid morphology
Species: Mus musculus (genes given as human orthologs)
Database: Harmonizome dataset MPO Gene-Phenotype Associations
Description: any structural anomaly of the male germ cells that without further cell division give rise to mature spermatozoa (Mammalian Phenotype Ontology, MP_0006380)
Link: http://www.informatics.jax.org/searches/Phat.cgi?id=MP:0006380
Set type: phenotype
Association: gene-phenotype associations from phenotyping studies of knockout mice
Measurement: association by various assays depending on phenotype

Genes (98):
- DHH (desert hedgehog signaling molecule)
- WIPF3 (WAS/WASL interacting protein family member 3)
- KRT19 (keratin 19)
- CNOT7 (CCR4-NOT transcription complex subunit 7)
- CUL4A (cullin 4A)
- RBP4 (retinol binding protein 4)
- SPATA22 (spermatogenesis associated 22)
- NCOA2 (nuclear receptor coactivator 2)
- TBXT (T-box transcription factor T)
- PSME4 (proteasome activator subunit 4)
- SLC19A2 (solute carrier family 19 member 2)
- KISS1R (KISS1 receptor)
- ATM (ATM serine/threonine kinase)
- LIPE (lipase E, hormone sensitive type)
- CLIP1 (CAP-Gly domain containing linker protein 1)
- HERC2 (HECT and RLD domain containing E3 ubiquitin protein ligase 2)
- HSD17B4 (hydroxysteroid 17-beta dehydrogenase 4)
- KATNAL1 (katanin catalytic subunit A1 like 1)
- SOX8 (SRY-box transcription factor 8)
- TNP1 (transition protein 1)
- SPMAP2 (sperm microtubule associated protein 2)
- RANBP9 (RAN binding protein 9)
- PTH2 (parathyroid hormone 2)
- ZPBP (zona pellucida binding protein)
- ACOX1 (acyl-CoA oxidase 1)
- PLD6 (phospholipase D family member 6)
- SPO11 (SPO11 initiator of meiotic double strand breaks)
- LOC101929327
- SEC23IP (SEC23 interacting protein)
- KATNB1 (katanin regulatory subunit B1)
- HOOK1 (hook microtubule tethering protein 1)
- DDR2 (discoidin domain receptor tyrosine kinase 2)
- PPP1CC (protein phosphatase 1 catalytic subunit gamma)
- FSHR (follicle stimulating hormone receptor)
- RIMBP3 (RIMS binding protein 3)
- MOV10L1 (Mov10 like RNA helicase 1)
- MAP2 (microtubule associated protein 2)
- SLC12A2 (solute carrier family 12 member 2)
- BRDT (bromodomain testis associated)
- TMF1 (TATA element modulatory factor 1)
- EHD1 (EH domain containing 1)
- MNS1 (meiosis specific nuclear structural 1)
- KDM4D (lysine demethylase 4D)
- CSNK2A2 (casein kinase 2 alpha 2)
- PAFAH1B2 (platelet activating factor acetylhydrolase 1b catalytic subunit 2)
- RBM5 (RNA binding motif protein 5)
- SIRT1 (sirtuin 1)
- PAFAH1B1 (platelet activating factor acetylhydrolase 1b regulatory subunit 1)
- MCPH1 (microcephalin 1)
- OCA2 (OCA2 melanosomal transmembrane protein)
- PIWIL1 (piwi like RNA-mediated gene silencing 1)
- CADM1 (cell adhesion molecule 1)
- DNAJA1 (DnaJ heat shock protein family (Hsp40) member A1)
- FSHB (follicle stimulating hormone subunit beta)
- GHR (growth hormone receptor)
- NPEPPS (aminopeptidase puromycin sensitive)
- TERC (telomerase RNA component)
- KDM3A (lysine demethylase 3A)
- USP1 (ubiquitin specific peptidase 1)
- HSPA4 (heat shock protein family A (Hsp70) member 4)
- IP6K1 (inositol hexakisphosphate kinase 1)
- STYX (serine/threonine/tyrosine interacting protein)
- CSTF2T (cleavage stimulation factor subunit 2 tau variant)
- RSPH1 (radial spoke head component 1)
- LAMA2 (laminin subunit alpha 2)
- NME5 (NME/NM23 family member 5)
- SIX5 (SIX homeobox 5)
- GTF2A1 (general transcription factor IIA subunit 1)
- BGLAP (bone gamma-carboxyglutamate protein)
- CHD5 (chromodomain helicase DNA binding protein 5)
- VRK1 (VRK serine/threonine kinase 1)
- ZC3HC1 (zinc finger C3HC-type containing 1)
- TDRD1 (tudor domain containing 1)
- HIP1 (huntingtin interacting protein 1)
- DMRTC2 (DMRT like family C2)
- DPY19L2 (dpy-19 like 2)
- PRDM9 (PR/SET domain 9)
- SGPL1 (sphingosine-1-phosphate lyase 1)
- RARA (retinoic acid receptor alpha)
- LHB (luteinizing hormone subunit beta)
- EHD4 (EH domain containing 4)
- TASP1 (taspase 1)
- CAMK4 (calcium/calmodulin dependent protein kinase IV)
- CREB3L4 (cAMP responsive element binding protein 3 like 4)
- SGO2 (shugoshin 2)
- AMPH (amphiphysin)
- TSC22D3 (TSC22 domain family member 3)
- INSL3 (insulin like 3)
- CYP19A1 (cytochrome P450 family 19 subfamily A member 1)
- EWSR1 (EWS RNA binding protein 1)
- TBPL1 (TATA-box binding protein like 1)
- SBF1 (SET binding factor 1)
- NEURL1 (neuralized E3 ubiquitin protein ligase 1)
- KCNJ6 (potassium inwardly rectifying channel subfamily J member 6)
- KISS1 (KiSS-1 metastasis suppressor)
- ACVR2A (activin A receptor type 2A)
- MAP7 (microtubule associated protein 7)
- FADS2 (fatty acid desaturase 2)
